ureter (part 2 of 3)
Sus scrofa, TISSUES (Jensen lab), experiments channel; confidence from 1 to 5

The tube that carries urine from the kidney to the bladder.

Identifier: BTO:0001409
Parent terms: part of urinary tract; part of urinary system
Aspect: BrendaTissueOBO

Genes annotated directly: confidence 0, Array, continued:
GSX1, CNTFR, MIR184, HYAL1, C6H19orf18, MOB4, HPN, AKT2, MTCL1, ZIC3, CWC22, LGR4, CC2D1B, TMEM40, ZNF45, KLHDC7A, MRPL36, NEXN, KCNE1, ANKS1A, GGA3, TAF10, COASY, I3L7K4_PIG, TMEM44,
MYT1L, SOSTDC1, TRIM15, FFAR1, PRM2, RFXANK, TRIM3, LCN15, POLI, LOC110258217, SNTA1, SLC47A2, DNAJC2, HSF2, RAD51AP1, TUBA8, SLC35F6, SESN2, AEN, RIMS1, MIR218-1, COL15A1, ZNF451, RSPO3, CDK3,
GALNT16, SARS2, FGD5, PKDCC, CAMK1D, MTHFD2, FAM117A, LIF, RITA1, WAP, HOXB8, LOC100523670, SPRTN, TMCO4, EIF2AK1, MRPS27, EPN3, LOC110258642, NICOL1, HDGFL1, MCM8, ART1, RP1L1, CORO1A, TTF1,
A0A5G2QGQ9_PIG, ZNF648, TLL1, ERCC8, PPIL1, MINDY3, PLEKHA2, SGPP1, GEM, TRIM4, PGLYRP2, CEP89, C1RL, LOC100518622, LOC100739490, CCSAP, PRKRA, BACH2, FLT3, LINGO1, SLC25A40, SH3BP5, LTV1, DHRS4, CD8A,
TARBP2, TCTN2, MTMR11, NUDT17, ANGEL2, LOC100153925, GRK4, FAM124A, DARS1, ADA, ZNF184, XPNPEP2, ATP10D, ZNF428, FCER1A, NPTXR, ZKSCAN8, SUOX, SYMPK, GRM1, ZNF23, KIAA0513, SPACA4, CRYBB2, TMEM86B,
FNTB, STK40, ZEB1, PRIM2, CROT, FRMD1, AP1S1, ZNF79, GALNT12, GALK1, GPR75, MANF, KLF8, RHOBTB3, RASA2, CACNG6, CFL2, ALDH1L2, PAQR6, ADCK1, LOC100516511, SLC36A1, DDX20, FBLL1, AKT3,
ZNF26, SLC25A34, LOC100621521, DCX, MIR181B-2, HOXD9, UNKL, DOK5, SEC14L5, ARHGAP24, TSPAN13, SIX1, SCIMP, MTF2, STING1, RANBP6, ZC3H12D, KLHL2, RIMBP2, GPR155, MVK, RSPH14, NELFA, HELLS, RDH14,
TEX14, CUL4B, POGLUT1, RHBDD3, KCNU1, SEMA4F, XYLB, CCDC22, F1RN91_PIG, TFR2, C12orf29, RILPL2, GLMP, ASF1A, SEC61G, TSPAN12, SNX21, GALNT9, SH2D7, ME3, MYPOP, ARID4A, LOC100152940, JMJD7, CDC37L1,
ADAMTS19, CFAP73, MAGEL2, UPF2, MS4A12, SLC25A16, MRPL46, RRH, SOX9, CCDC60, FGF8, SPRED3, ADAP2, PDE12, PRKCG, HEATR6, TIRAP, CDKL2, CYBC1, CELA2, I3LM43_PIG, EARS2, MPI, KRT32, GBE1,
PPP1R3G, ISG20L2, REV1, ZNF467, NDUFB11, LOC100520991, RABL6, CTNND1, WDR33, DHX8, USP1, LOC100152873, MGST2, SNX10, LOC100620339, NCKIPSD, SORBS3, CDIP1, LOC100512174, ARL10, SIGLEC5, SLC25A13, OBP2B, SNRNP35, CREB3L4,
LPAR4, STRIP1, FGD6, PML, SFTA2, CSRNP1, NIP7, P2RY13, DYNC2I1, OTUD7B, LOC100157955, NUBP2, AACS, CDCA7L, UBASH3A, LOC100155138, ACYP1, ZC3H12C, CBX4, OPRK1, GLT8D2, TMEM239, SETDB1, ORC3, ACAN,
GNPAT, HYCC1, PER1, PRRT2, CACNG5, TULP3, UBE2QL1, MAGI2, LOC110258581, CEACAM19, C15H2orf69, MCRIP2, PDCL, PEX14, LOC100513362, ASB15, ACBD6, BTBD8, HELQ, S100A10, INSYN2A, BCDIN3D, IQSEC3, CACNA2D2, DIS3L,
PDE4B, A0A287A642_PIG, FNDC8, XKR4, ATG12, DPP10, LOC100516631, PICK1, AKR1C1, N4BP3, CASS4, TRDN, FECH, LOC100513259, GDF10, PRSS22, PIKFYVE, MRAS, AGTPBP1, HK3, MAP3K12, SENP2, SPG21, FGG, ANGPT2,
LOC100624131, THNSL1, ANKRD13B, RANGRF, DAP3, PLEKHG6, CNR2, LOC100520757, SH2B1, SEMA6A, BDKRB2, ERO1B, XPR1, IRS4, EVI5L, POLR3C, TUBGCP6, C12orf10, SEC31B, SOAT1, PRPSAP1, CDC123, GIGYF2, DPP3, ZNF7,
CGNL1, ISM2, PPOX, MMP19, LOC100154959, PRDM10, PCK2, ZNF143, NTN3, CDHR1, GMNN, LIPT2, UNC5A, CFAP184, PRKDC, SLC13A4, CMAS, TMCC2, HABP4, BHLHA9, EFR3B, TSPO2, CHST11, PTH1R, TLK2,
GJA9, EFNB2, KBTBD7, SELL, DQX1, NMRAL1, CNR1, KCNJ15, ADAMTS20, ETV1, RBKS, ZBTB1, RWDD1, TAF8, PCSK9, PROK1, APH1B, LOC100517900, PSMA5, HAPLN3, EPHA2, ARL6, LOC100520442, METAP1D, NR4A1,
SPRYD4, IL25, EMC8, TTC5, SPATA17, CMTM5, PNPLA4, DCLK2, CFAP157, NME2, IER3, NEK8, HOXA3, TUBB2B, STEAP3, CACNG1, ZDHHC15, RPS15, SCO2, RHOD, CMKLR1, IFT54, CDC40, SEMA4C, FLAD1,
GJD4, RMP64, NOL10, AASDHPPT, HAUS5, ST6GALNAC5, ATXN2L, LOC100622415, CLK3, FAM149B1, PNLIP, DMRT1, INO80B, CSPP1, PRDX4, GALE, STX12, ERICH1, FOXF2, SLC3A1, THYN1, CACNA1I, MSMB, TCEAL8, APOOL,
GRK7, ZFYVE27, NRIP2, PIF1, SLC35F2, MIR34A, CXorf38, INTS11, HIBCH, CEP131, FAABTP, NT5M, ADAMTS12, CDH6, CCDC177, AAMDC, CCDC14, PRSS12, FKBP5, YDJC, YBX2, IFT57, SLC45A2, DNAJB4, UBOX5,
P3H3, RNF20, ATOSB, DSPP, PRPF4, SGMS1, ZWILCH, ZBTB8B, LRP2BP, MYRIP, BTBD17, UNC13B, IL10RA, GIMAP6, TLE3, EPB41L3, ZNF613, MED7, CDCA7, RTP1, IFT38, IFRD2, TXNRD3, TIMM8B, EPHA7,
RNF222, CLIC5, RBFOX2, KCNC3, SLC35F1, ZC3H3, TCEAL1, METTL14, USP37, LOC100515784, ADORA3, NEFH, OLFML1, SLC34A2, A0A287BHN8_PIG, VASH2, PCGF5, TIMP4, THSD1, COMTD1, CALML5, C3orf18, PNPO, CELSR3, LOC100154182,
TBC1D8, MRPS30, ATG2A, METTL25, CRACDL, GRIA1, GABPB1, SMYD5, RNF6, FAM178B, PTCD3, DLG3, BRPF3, ST8SIA2, MAP3K13, EPHA8, SRSF12, PRKCZ, SMAD6, ISOC2, ABCA3, LOC100523624, KLHL1, MTF1, GPATCH4,
MACROH2A2, TLCD3B, GPD2, CECR2, OAS1, MKRN2, ZNF318, ST6GAL2, SMC2, CUL5, ATP6V1B1, ADAMTS6, ARL11, ANKMY2, LOC100514860, MERTK, GPR68, WDHD1, HMGCL, RINT1, RUSC1, THAP3, MED25, TCHP, DCPS,
FGF2, SCLT1, CDON, SLC27A4, TOPORS, PHKB, FBXW8, GMPR, FNDC4, DUSP3, GTF3A, FILIP1L, SCN3A, ASPA, NUP54, SPART, GNLY, ADAP1, RCBTB1, FAM185A, NDUFAF3, PLEKHM2, XKRX, MAP6, SIM1,
APBB1, SAE1, FAM170B, FTSJ3, NUP107, PKP1, EYA2, OPA1, MR1, AP5M1, LOC100520401, A0A5G2R9S5_PIG, ADPGK, CCDC12, MRPL2, LEPROTL1, MTFMT, SCAF1, ESPNL, SUV39H1, BLTP2, ARHGEF19, LOC100524737, FST, INPP5B,
LIMD2, CLMB, POP4, USP13, SLC22A15, RPL26L1, SP4, LOC110258722, ABHD3, DCP1B, R3HDML, PSMD14, EFCAB7, NGDN, LOC100517545, SDR16C5, PEBP4, STC2, GNPDA2, HCST, TRAF7, DYNC1I2, RANBP3, LCN6, SLITRK5,
HAS2, CYP2W1, ANKRD42, INF2, MON1B, C5orf34, TSTD2, MIR30D, COL4A2, USB1, DENND2A, SPMI, TMEM8B, SNAPC1, RHOBTB1, DISP2, TAF6L, GNL3, SEPHS1, PFDN2, LOC110258087, SMURF1, SPRYD3, PIBF1, PPME1,
FAM78B, NAPB, GNB3, PLEKHG5, REEP1, LARS2, TNS2, C2orf72, ZPLD1, NEK1, SLC29A4, SMC6, UTP6, FGR, NDUFS1, IFT22, ADPRM, MRPS25, CEP20, CCDC74B, MT1A, F2RL2, ZNF629, ENDOV, IRGQ,
KNG1, GAREM2, DNAJC6, KIAA1217, RNF7, EPHB4, SLC35E4, PEX2, SOCS6, A0A287AX26_PIG, RUFY4, LOC110259006, GLE1, CIITA, HCRT, GHDC, LOC100515551, PIEZO2, PIGH, C11orf1, WASHC1, STAG3, KLHL32, RCC1L, DHX57,
CEP76, MRAP2, MTOR, VWA1, AP1AR, COL9A2, LOC100157785, RIMKLA, HS6ST3, SMS, TMEM138, MIER1, CNKSR3, UBN1, PRPF40B, CCDC170, LOC100514009, TBC1D30, EXOC3L2, EPHA5, LOC100154042, ZSWIM8, TNN, OXSM, AP2S1,
FBLN7, PM20D2, SPATA18, SASH3, CTNNBL1, HSPA12B, SLC46A2, COL26A1, CD3G, ENTPD8, TNFRSF4, FAM171A2, LNX1, TRIM7, ECD, PPP1R1A, MDM4, PTCRA, TTC38, VIPR2, CDH24, PPIP5K1, GAS6, NDUFA1, PTPA,
HAVCR1, RAB29, RXRG, HEXIM2, ASB13, LRSAM1, CCDC102A, KDF1, LOC100623999, JADE3, KCNK15, SGK3, PTCD2, HEPACAM, KMT5A, GGA2, LRP3, NKX2-5, OTULIN, HMGXB3, CBFA2T3, CRTC2, KRT72, PLCG1, HMGA2

Genes annotated directly: confidence 1, Array (4350):
A0A286ZS34_PIG A0A286ZW56_PIG A0A287ATV8_PIG A0A287AW63_PIG A0A287B5Q2_PIG A0A287B6P1_PIG A0A5G2QDW9_PIG A0A5G2QE41_PIG A0A5G2QED1_PIG A0A5G2QK97_PIG A0A5G2QQM5_PIG A0A5G2R0P8_PIG A0A5G2RBJ3_PIG A0A5G2RHI4_PIG A0A5G2RNA6_PIG A2M AAGAB AAK1 AAMP AAR2 AARS1 AASDH ABCA1 ABCA5 ABCA9
ABCB10 ABCB8 ABCB9 ABCC1 ABCC10 ABCC3 ABCC9 ABCE1 ABCF3 ABCG2A ABCG5 ABHD12 ABHD13 ABHD14A ABHD17C ABHD2 ABHD4 ABI1 ABI2 ABI3BP ABL1 ABL2 ABR ABRACL ABRAXAS2
ABTB1 ABTB3 ACAA2 ACACA ACADS ACADSB ACADVL ACAT1 ACAT2 ACBD3 ACBD5 ACE2 ACER3 ACIN1 ACKR3 ACO1 ACO2 ACOT13 ACOX2 ACOX3 ACP1 ACP2 ACP5 ACSF2 ACSL4
ACSS1 ACSS3 ACTL6A ACTR1B ACTR3B ACTR8 ACVR1 ACVR1B ACVR2A ACVR2B ACY1 ADAM10 ADAM12 ADAM19 ADAM9 ADAMTS10 ADAMTS13 ADAMTS15 ADAMTS2 ADAMTS5 ADAMTS9 ADAMTSL3 ADAR ADCK5 ADCY1
ADCY6 ADCY9 ADCYAP1R1 ADD1 ADGB ADGRA3 ADGRD1 ADGRF5 ADGRG1 ADGRG2 ADGRL1 ADGRL3 ADH5 ADO ADORA1 ADRA2A ADSL AEBP1 AEBP2 AFDN AFF2 AFF4 AFG2A AFTPH AGA
AGAP1 AGER AGK AGL AGO1 AGO2 AGO4 AGPAT2 AGPAT3 AGPAT4 AGPAT5 AGPS AGTR1 AHCTF1 AHCY AHCYL1 AHI1 AHNAK2 AIF1 AIFM1 AIFM2 AIG1 AK4 AKAP10 AKAP12
AKAP17B AKIRIN1 AKR1B1 AKR7A2 AKT1S1 AKTIP ALAS1 ALDH18A1 ALDH2 ALDH3A2 ALDH4A1 ALDH6A1 ALDH9A1 ALDOC ALG10 ALG3 ALG8 ALKBH5 ALKBH6 ALMS1 ALOX5 ALPK1 ALS2 AMD1 AMDHD2
AMFR AMIGO1 AMOT AMOTL1 AMT AMZ2 ANAPC1 ANAPC11 ANAPC13 ANAPC15 ANAPC16 ANAPC2 ANAPC4 ANAPC7 ANGEL1 ANGPTL2 ANK1 ANK2 ANK3 ANKFY1 ANKIB1 ANKLE2 ANKRD10 ANKRD11 ANKRD12
ANKRD13A ANKRD13C ANKRD16 ANKRD22 ANKRD27 ANKRD28 ANKRD34C ANKRD40 ANKRD44 ANKRD49 ANKRD50 ANKRD52 ANKRD60 ANKS3 ANO10 ANO6 ANO9 ANOS1-2 ANP32A ANPEP ANTKMT ANTXR2 ANXA1 ANXA6 ANXA7
ANXA8 ANXA9 AOPEP AP1B1 AP1G2 AP2A1 AP2B1 AP3S2 AP5S1 AP5Z1 APAF1 APCDD1L APEH APOA1 APOA4 APOD APPBP2 AQP5 ARAF AREL1 ARF5 ARFGEF1 ARFGEF3 ARFIP1 ARG2
ARGLU1 ARHGAP12 ARHGAP17 ARHGAP21 ARHGAP29 ARHGAP31 ARHGAP36 ARHGAP39 ARHGEF10L ARHGEF16 ARHGEF17 ARHGEF2 ARHGEF25 ARHGEF26 ARHGEF3 ARHGEF6 ARID1A ARID1B ARID4B ARID5B ARIH2 ARK2C ARL1 ARL15 ARL2
ARL2BP ARL8B ARMC1 ARMC7 ARMC9 ARMCX2 ARMCX3 ARMH3 ARNT ARPC1B ARPC3 ARPC4 ARPC5 ARPC5L ARPIN ARRB1 ARRB2 ARSJ ARSL ASAH1 ASAP2 ASAP3 ASB1 ASB6 ASB7
ASCC1 ASCC3 ASH1L ASH2L ASPDH ASPH ASPN ASPNAT ASTE1 ASXL1 ASXL2 ATAD1 ATAD2B ATE1 ATF2 ATF7 ATG13 ATG2B ATG3 ATG5 ATG7 ATG9A ATIC ATL2 ATL3
ATN1 ATOH8 ATOSA ATP11C ATP13A3 ATP1A4 ATP1B3 ATP23 ATP2A3 ATP2B1 ATP2B3 ATP2B4 ATP5F1E ATP5MC3 ATP5MF ATP5MK ATP5PB ATP5PO ATP6AP2 ATP6V0A2 ATP6V0A4 ATP6V1B2 ATP6V1E1 ATP6V1F ATP6V1G2
ATP6V1H ATP7A ATP8B2 ATP9B ATPAF2 ATRN ATRNL1 ATRX ATXN1L ATXN3 ATXN7 ATXN7L3 AUH AUP1 AUTS2 AVEN AVPI1 AXIN2 AZI2 AZIN2 B3GALNT2 B3GALT2 B4GALNT2 B4GALT3 B4GALT5
B4GAT1 BABAM1 BABAM2 BACC1 BACE1 BACE2 BAG1 BAG2 BAG3 BAG5 BAIAP2 BAIAP2L1 BAIAP2L2 BASP1 BAZ1A BAZ1B BAZ2A BBC3 BBLN BCAP31 BCAS3 BCAT1 BCKDK BCL11A BCL11B
BCL2L1 BCL2L11 BCL2L13 BCL6 BCL9 BCL9L BCLAF3 BCOR BCR BDH2 BDP1 BECN1 BFAR BHLHE41 BICC1 BICD2 BICDL1 BICRAL BID BLNK BLOC1S1 BLOC1S2 BLTP1 BLTP3A BLZF1
BMP1 BMP2K BMP3 BMP4 BMP6 BMP7 BMS1 BNC2 BNIP1 BNIP2 BOC BOD1 BOD1L1 BOK BOLA1 BPHL BPNT1 BRD10 BRD3 BRD4 BRD7 BRI3BP BRICD5 BRIX1 BROX
BRPF1 BSDC1 BST1 BTAF1 BTBD1 BTBD9 BTD BTG1 BTRC BUD13 BYSL BZW2 C11orf52 C11orf54 C12orf4 C14H12orf43 C15orf48 C16orf58 C16orf72 C18orf25 C1GALT1 C1orf131 C1orf198 C1orf21 C1orf210
C1orf53 C1orf74 C1QA C1QC C1QL4 C1QTNF1 C1QTNF2 C2 C20orf194 C20orf27 C2CD2 C2orf76 C3 C4A C5orf24 C5orf51 C6H19orf33 C6orf62 C6orf89 C7 C7orf25 C8orf37 C8orf82 C9orf72 CA10
CA11 CA5B CAB39 CAB39L CABCOCO1 CABIN1 CABLES1 CACHD1 CACNG4 CACNG8 CADM1 CALCOCO1 CALCRL CALU CAMK2D CAMK2G CAMK2N1 CAMKK2 CAMSAP1 CAMSAP2 CAND1 CAP2 CAPG CAPN15 CAPN5
CAPN7 CAPZA1 CAPZA2 CARD10 CARF CARM1 CARMIL1 CASC3 CASD1 CASK CASP3 CASP9 CASTOR1 CASZ1 CAVIN2 CBFA2T2 CBL CBR4 CBX5 CC2D2A CCDC127 CCDC149 CCDC186 CCDC39 CCDC43
CCDC47 CCDC50 CCDC69 CCDC71L CCDC82 CCDC88C CCDC90B CCDC93 CCDC97 CCHCR1 CCL19 CCL21 CCL24 CCL5 CCM2 CCN1 CCN2 CCN3 CCNC CCNDBP1 CCNG2 CCNH CCNK CCNL2 CCNT1
CCPG1 CCRL2 CCSER2 CCT2 CCT3 CCT4 CCT5 CCT6A CCT7 CCT8 CD109 CD1D CD2 CD209 CD276 CD302 CD34 CD36 CD3D CD4 CD44 CD53 CD58 CD63 CD68
CD79A CD83 CD84 CD86 CD99L2 CDAN1 CDC25B CDC26 CDC27 CDC42BPA CDC42BPB CDC42EP4 CDC42SE1 CDC5L CDC7 CDCP1 CDH11 CDH13 CDH22 CDK10 CDK12 CDK13 CDK16 CDK18 CDK19
CDK20 CDK2AP1 CDK5RAP2 CDK5RAP3 CDK6 CDK7 CDK8 CDK9 CDKL5 CDKN1B CDKN2A CDKN2B CDYL CEBPA CEBPG CEBPZ CELF2 CELSR1 CENATAC CENPI CENPM CENPW CEP164 CEP170B CEP295
CEP43 CEP68 CEP85 CEP95 CERS2 CERS5 CES1 CES3 CFAP97 CH25H CHCHD2 CHCHD3 CHD2 CHD4 CHD6 CHD8 CHGA CHI3L1 CHIC1 CHIC2 CHMP2A CHMP2B CHMP3 CHMP4B CHMP4C
CHMP5 CHN2 CHORDC1 CHPF CHST10 CHST2 CHST3 CHSY1 CHUK CHURC1 CIAO1 CIAO2B CIB1 CIB2 CIC CIDEA CIDEB CILK1 CINP CITED1 CITED2 CIZ1 CKM CKMT1A CLASP2
CLCF1 CLDN11 CLDN23 CLDN3 CLDN5 CLDN7 CLDN8 CLEC14A CLEC16A CLEC2D CLEC3B CLIC4 CLIP1 CLK1 CLK2 CLMN CLMP CLN6 CLN8 CLNS1A CLOCK CLPB CLPTM1 CLPTM1L CLPX
CLUH CMBL CMIP CMTM6 CMTR1 CNDP1 CNDP2 CNIH1 CNNM2 CNNM3 CNOT11 CNOT2 CNOT3 CNOT4 CNOT6L CNOT7 CNOT8 CNOT9 CNPPD1 CNPY2 CNPY3 CNRIP1 CNTF CNTLN COA4
COBLL1 COG1 COG4 COG5 COG6 COG7 COG8 COL11A2 COL12A1 COL18A1 COL22A1 COL2A1 COL4A6 COL8A1 COMMD1 COMMD4 COMT COPB2 COPG2 COPS2 COPS3 COPS4 COPS5 COPS7A COPS8
COPS9 COQ10B COQ2 COQ4 COQ5 COQ6 COQ9 CORO1C CORO2A CORO2B COX10 COX15 COX17 COX5B COX6B1 COX7A1 COX7A2 COX7C CPE CPEB2 CPEB3 CPEB4 CPLANE1 CPLX1 CPPED1
CPSF3 CPSF4 CPSF6 CPT1B CPXM1 CPXM2 CRACD CRACR2A CRAMP1 CRAT CRB2 CRBN CREB1 CREB3 CREB3L2 CREB5 CREBBP CREBRF CREBZF CREM CRHR1 CRIM1 CRISPLD2 CRKL CRLF3
CRYAB CRYBB3 CRYBG1 CRYGN CRYL1 CRYZL1 CSDC2 CSF1 CSF2RB CSF3R CSGALNACT2 CSK CSMD1 CSNK1G1 CSNK1G2 CSPG4 CSRP2 CSTF1 CSTF2T CSTF3 CTBP2 CTDNEP1 CTDSP2 CTF1 CTIF
CTNS CTPS2 CTSA CTSO CTSS CTSV CTSZ CTTNBP2NL CUEDC2 CUL2 CUL3 CUL7 CUTA CUX1 CUX2 CWC25 CWF19L1 CWF19L2 CXADR CXCL16 CXXC1 CYB561 CYB5R1 CYB5R3 CYBB
CYC1 CYGB CYLD CYP1A1 CYP21A1 CYP2A19 CYP2D6 CYP2J34 CYP3A22 CYP51A1 CYP7B1 CYRIB CYSRT1 CYTH1 CYTH2 CYTH4 CZIB DAAM1 DAAM2 DAB1 DAB2IP DACH1 DACT1 DACT2 DAG1
DAGLA DALRD3 DAZAP1 DBP DBT DCAF1 DCAF12 DCAF17 DCAF6 DCAF8 DCAKD DCHS1 DCP1A DCT DCTD DCTN1 DCTN2 DCTN5 DCTPP1 DCUN1D3 DCUN1D5 DDHD1 DDHD2 DDIT3 DDX1
DDX10 DDX18 DDX21 DDX28 DDX3X DDX42 DDX50 DDX54 DDX60 DECR1 DECR2 DEDD DEF8 DEGS1 DEGS2 DEK DELE1 DENND10 DENND1A DENND1B DENND4A DENND4C DENND5A DENND6A DEPDC5
DERL1 DERL3 DESI1 DESI2 DET1 DFFA DGAT1 DGCR8 DGKA DGKD DGKH DGKQ DGUOK DHRS7 DHX15 DHX16 DHX32 DHX35 DHX37 DIABLO DIAPH2 DICER1 DIMT1 DIP2C DIPK2A
DIPK2B DIXDC1 DKC1 DLAT DLC1 DLD DLEU7 DLGAP2 DLGAP4 DLK2 DLL1 DLST DMPK DMTF1 DNAJA1 DNAJA3 DNAJA4 DNAJB11 DNAJB12 DNAJB2 DNAJB3 DNAJB5 DNAJC10 DNAJC13 DNAJC14
DNAJC16 DNAJC3 DNAJC8 DNASE1L1 DNMBP DNMT3B DNTTIP2 DOC2A DOCK1 DOCK5 DOCK7 DOCK8 DOCK9 DOK1 DONSON DOP1A DOP1B DPAGT1 DPCD DPEP1 DPF2 DPH5 DPM1 DPP4 DPP6
DPP8 DPP9 DPY19L3 DPYD DR1 DRAM2 DRG1 DROSHA DST DTD1 DTNA DTNB DTNBP1 DUOX1 DUOX2 DUSP11 DUSP12 DUSP16 DUSP18 DUSP5 DVL1 DXO DYNC1LI2 DYNC2H1 DYNLT3
DYRK1B E2F4 EAPP EBAG9 ECE1 ECH1 ECHDC1 ECHDC2 ECHS1 ECM1 EDC3 EDC4 EDEM3 EDNRA EDNRB EDRF1 EEF1AKMT3 EEF1D EEF2 EEF2K EEFSEC EEIG2 EFCAB14 EFEMP1 EFHD1
EFL1 EFR3A EFTUD2 EGFL8 EGLN1 EGLN3 EHBP1 EHD1 EHD4 EHF EHHADH EHMT2 EI24 EIF1AD EIF1AY EIF1B EIF2B1 EIF2B2 EIF2B5 EIF2S1 EIF3A EIF3D EIF3E EIF3I EIF3J
EIF4A3 EIF4E EIF4E3 EIF5B ELF1 ELF2 ELF4 ELL ELMO2 ELMOD3 ELN ELOA ELOB ELOVL1 ELP2 ELP3 EMC1 EMC10 EMC3 EMC4 EMCN EMG1 EMILIN2 EML4 EMP3
EMSY EMX2 EN2 ENAH ENDOD1 ENG ENOPH1 ENOSF1 ENPP2 ENSA ENTPD4 ENTPD5 ENTPD6 ENTPD7 ENTREP3 EP300 EP400 EPB41 EPB41L2 EPC1 EPC2 EPHA4 EPHB2 EPHB3 EPS15
EPS8 ERAL1 ERBB2 ERBB3 ERC1 ERFE ERG ERGIC1 ERGIC3 ERH ERI3 ERLEC1 ERLIN2 ERMAP ERO1A ERP29 ESCO1 ESRP1 ESS2 ESYT1 ESYT2 ETFA ETFB ETFDH ETS1
ETS2 ETV3 EXD2 EXD3 EXOC5 EXOC6B EXOC7 EXOSC1 EXOSC10 EXOSC4 EXOSC6 EXOSC9 EXPH5 EXT1 EXTL3 EYA3 EZR F10 F1RF63_PIG F1RHI4_PIG F1RIK6_PIG F1RJS7_PIG F1RW79_PIG F1RXG7_PIG F1S0K0_PIG
F1S975_PIG F1SCQ0_PIG F1SDC8_PIG F1SF13_PIG F8 F8A1 FA2H FABP5 FADS6 FAF1 FAH FAIM2 FAM114A1 FAM120A FAM120B FAM120C FAM135A FAM13A FAM13C FAM168A FAM171A1 FAM177B FAM199X FAM204A FAM3A
FAM3B FAM3C FAM53B FAM76A FAM89A FAM8A1 FANK1 FAP FAR1 FARP1 FARSB FASTKD4 FAT2 FAT3 FAXC FAXDC2 FBH1 FBLN2 FBLN5 FBP1 FBRSL1 FBXL19 FBXL3 FBXL4 FBXL5
FBXO11 FBXO17 FBXO28 FBXO32 FBXO33 FBXO42 FBXO6 FBXO8 FBXO9 FBXW11 FBXW4 FBXW5 FCER1G FCF1 FCGBP FCGR2B FCHO2 FCHSD2 FCN1 FCSK FEN1 FERMT1 FEZ2 FGD1 FGD3
FGD4 FGFR1 FGFR1OP2 FGL2 FH FHDC1 FHIP2B FHL2 FHL3 FHOD3 FICD FIP1L1 FIS1 FITM2 FJX1 FKBP14 FKBP15 FKBP4 FLNC FLRT2 FLRT3 FLT1 FMNL2 FMO1 FMO5
FMR1 FNBP1 FNBP1L FOLR2 FOS FOXE3 FOXI2 FOXJ1 FOXJ3 FOXN2 FOXN4 FOXO1 FOXO4 FOXP2 FOXP3 FOXP4 FOXQ1 FPGS FRAS1 FREM2 FRMD4A FRMD4B FRRS1 FSCN1 FUCA1
FUCA2 FUNDC1 FUNDC2 FUOM FURIN FUS FUT2 FUT8 FXR1 FXYD6 FXYD7 FYRD1 FYTTD1 FZD4 FZD5 FZD6 FZD7 GAA GABARAPL2 GABBR1 GADD45B GADD45G GAK GAL3ST1 GALK2
GALM GALNT1 GALNT10 GALNT11 GALNT2 GALNT3 GALNT7 GALR3 GALT GAMT GAN GAP43 GAPVD1 GARRE1 GARS1 GART GAS2 GASK1A GATA2 GATA6 GATAD2B GATC GBA2 GBF1 GCLM
GCN1 GDAP2 GDPD5 GEMIN5 GFPT1 GFRA1 GFUS GGA1 GGACT GGCX GGT7 GGTA1 GHR GHRHR GID8 GIGYF1 GINM1 GIT1 GIT2 GK5 GLB1L GLCCI1 GLCE GLIPR1 GLIPR2
GLIS2 GLIS3 GLRX5 GLT8D1 GLUD1 GLYCTK GLYR1 GM2A GMDS GMFB GMPPA GMPR2 GNA12 GNA14 GNAI1 GNAI3 GNAZ GNB2 GNB5 GNG10 GNG2 GNL1 GNL2 GNL3L GNPTAB
GNPTG GOLGA1 GOLGA3 GOLGA4 GOLIM4 GOLM2 GOPC GORASP1 GORASP2 GOSR2 GOT1 GP1BB GPA33 GPAA1 GPAM GPANK1 GPBP1 GPBP1L1 GPC1 GPC3 GPC6 GPCPD1 GPD1 GPER1 GPHN
GPR107 GPR108 GPR137B GPR180 GPR87 GPRASP3 GPRC5C GPRIN1 GPS2 GPT2 GPX7 GPX8 GRAMD1C GRAMD2A GRAMD4 GRB2 GREM1 GRHL2 GRHL3 GRIA3 GRIFIN GRIN2C GRIPAP1 GRK3 GRK5
GRSF1 GRTP1 GSG1L GSK3A GSKIP GSPT1 GSR GSS GSTK1 GSTM3 GSTO1 GTF2A1 GTF2B GTF2E2 GTF2I GTF2IRD1 GTF3C4 GTF3C5 GTPBP1 GTPBP4 GUCA2B GUCD1 GUCY1B1 GUSB GXYLT2
GYG1 GYPC GYS1 GZMB H2AC12 H2AC20 H2AC21 H2AW H2AZ1 HABP2 HACE1 HADHA HADHB HAMP HAND2 HAS1 HAX1 HBB HBS1L HCCS HCFC1R1 HCFC2 HCN3 HDAC2 HDAC4
HDAC5 HDAC6 HDAC7 HDAC9 HDDC3 HDGF HDGFL3 HDHD2 HEATR1 HEATR5A HEATR5B HEBP1 HEBP2 HECA HECTD1 HECTD3 HELZ HERC1 HERC2 HERC4 HES7 HEXA HEXD HEXIM1 HGSNAT
HHAT HHIP HIBADH HIC2 HID1 HIF1AN HIGD2A HINT1 HIP1 HIP1R HIPK4 HIRA HIVEP2 HK1 HLCS HLF HM13 HMG20A HMGB1 HMGCS1 HMGXB4 HMOX1 HNF1B HNF4A HNMT
HNRNPA2B1 HNRNPAB HNRNPC HNRNPD HNRNPDL HNRNPH3 HOOK3 HOPX HOXA10 HOXA2 HOXA4 HOXA5 HOXA7 HOXB3 HOXB4 HOXB6 HOXC13 HOXD8 HP HP1BP3 HPS1 HPS3 HPSE HR HRH4
HS1BP3 HS2ST1 HS6ST1 HS6ST2 HSD17B10 HSD17B4 HSDL2 HSF2BP HSF4 HSPA12A HSPB8 HSPE1 HSPG2 HSPH1 HTRA3 HUS1 HVCN1 HYCC2 HYI HYOU1 HYPK I3LKY7_PIG I3LLG5_PIG IAH1 IARS1
IARS2 IBTK ICA1L ICE1 ICMT ID1 ID4 IDH3A IDH3B IDH3G IER3IP1 IFI30 IFI35 IFRD1 IFT122 IFT172 IFT46 IFT52 IFT88 IGF2R IGFBP2 IGFBP4 IGFBP6 IGSF10 IGSF3
IKBKB IKBKE IKZF4 IKZF5 IL13RA1 IL17B IL17D IL17F IL17RA IL1R1 IL4R ILDR1 ILK ILKAP IMMT IMP4 ING4 INHA INO80 INO80D INPP4A INPP5A INPP5J INPP5K INPPL1
INSIG1 INTS12 INTS14 INTS3 INTS6 INTS9 INVS IP6K1 IPO11 IPO13 IPO9 IQCE IQSEC1 IRAG1 IRAK1 IRAK3 IRAK4 IREB2 IRF2 IRF3 IRF6 IRF9 IRS1 ISG12(A) ISG15
ISLR ITGA1 ITGA10 ITGA5 ITGA6 ITGA8 ITGA9 ITGAV ITGB1 ITGB1BP1 ITGB2 ITGB5 ITGB6 ITIH5 ITPK1 ITPR2 ITPR3 ITPRIP ITSN1 ITSN2 IVD IVNS1ABP JADE2 JAG1 JAG2
JAM2 JAM3 JARID2 JAZF1 JCAD JMJD8 JPT1 JTB JUNB K7GKB8_PIG K7GNK3_PIG KALRN KANK1 KANK4 KANSL1 KANSL2 KANSL3 KAT14 KAT6A KAT6B KAT7 KAT8 KATNAL1 KATNIP KCMF1
KCNC2 KCNE5 KCNIP2 KCNJ8 KCNMA1 KCNN3 KCNN4 KCNQ4 KCNQ5 KCP KCTD1 KCTD10 KCTD17 KCTD2 KCTD20 KCTD3 KCTD5 KCTD9 KDELR1 KDELR3 KDM1A KDM2A KDM4A KDM4C KDM5A
KDM5B KDM5C KDM6A KDM7A KDM8 KDR KHDC4 KHNYN KIAA0408 KIAA0930 KIAA1549 KIAA1671 KIAA2013 KIDINS220 KIF13B KIF16B KIF1B KIF21A KIF21B KIF2A KIF5B KIF7 KIFAP3 KIRREL1 KITLG
KIZ KLF12 KLF13 KLF4 KLF7 KLHDC10 KLHDC2 KLHDC3 KLHDC7B KLHL18 KLHL22 KLHL24 KLHL28 KLHL42 KLHL5 KLHL9 KMO KMT2C KMT2D KPNA3 KPNB1 KPTN KRAS KRT10 KRT15
KRT18 KRTCAP3 KSR1 KTI12 KTN1 KY KYAT3 LACC1 LAMA3 LAMA4 LAMB1 LAMB2 LAMC2 LAMC3 LAMP1 LAMTOR1 LAMTOR3 LAMTOR4 LANCL2 LAPTM4B LARP4 LARP4B LAS1L LATS1 LCAT
LCP1 LDAH LDB1 LDB2 LDB3 LDLRAP1 LEMD3 LEPROT LGALS1 LGALS4 LGALS7 LGALSL LGI1 LGI3 LHB-2 LHFPL1 LHFPL4 LHPP LIAS LIFR LIG3 LIMCH1 LIMD1 LIMK2 LIMS1
LIN7C LIPA LIPE LIX1L LMAN1 LMBR1 LMBRD2 LMF1 LMF2 LMNA LMNB2 LMO3 LMO4-2 LMO7 LMTK2 LNX2 LOC100152536 LOC100153205 LOC100153340 LOC100153366 LOC100153468 LOC100153598 LOC100154128 LOC100154179 LOC100155572
LOC100156664 LOC100510975 LOC100511937 LOC100512195 LOC100513346 LOC100513517 LOC100514909 LOC100515534 LOC100515837 LOC100517129 LOC100517649 LOC100518170 LOC100519473 LOC100520329 LOC100521688 LOC100521877 LOC100522225 LOC100522569 LOC100523079 LOC100523244 LOC100524016 LOC100524144 LOC100524431 LOC100524855 LOC100524873
LOC100525318 LOC100525350 LOC100622780 LOC100623255 LOC100624086 LOC100624149 LOC100624152 LOC100624329 LOC100625810 LOC100626318 LOC100627167 LOC100736566 LOC100737265 LOC100738642 LOC102158693 LOC102159861 LOC102162486 LOC102164547 LOC102165849 LOC102166678 LOC106504189 LOC106506400 LOC110255326 LOC110257159 LOC110257935
LOC110258620 LONP2 LOX LPAR1 LPGAT1 LPIN1 LPIN3 LPP LRATD2 LRCH1 LRCH3 LRCH4 LRIG1 LRIG2 LRIG3 LRP10 LRP11 LRP6 LRPAP1 LRPPRC LRR1 LRRC1 LRRC20 LRRC27 LRRC3C
LRRC40 LRRC41 LRRC45 LRRC47 LRRC58 LRRC73 LRRC8A LRRFIP1 LRRIQ4 LRRK1 LRRN4 LRTM2 LRWD1 LSAMP LSG1 LSM1 LSM14A LSM2 LSM6 LSMEM2 LSR LTA LTBR LTN1 LUC7L
LUC7L3 LXN LYPLA1 LYST LYVE1 LYZL6 LZIC LZTFL1 LZTR1 LZTS1 LZTS2 M6PR MACC1 MAD2L1BP MADCAM1 MADD MAFF MAGEB18 MAGI3 MAGT1 MAK16 MALT1 MAML2 MAML3 MAN1A1
MAN2A2 MANBAL MANEA MAP1B MAP1LC3A MAP1LC3B MAP2K4 MAP3K1 MAP3K2 MAP3K20 MAP3K3 MAP3K7 MAP3K9 MAP4K4 MAPK10 MAPK14 MAPK4 MAPK6 MAPK8 MAPKAPK2 MAPKAPK3 MAPKAPK5 MAPKBP1 MAPRE2 MARCHF5
MARCHF6 MARCKS MARK1 MARK4 MARVELD2 MARVELD3 MAT2B MATN2 MATN4 MAU2 MAVS MAZ MBD2 MBD5 MBD6 MBIP MBNL2 MBNL3 MBOAT2 MBOAT7 MBP MBTD1 MBTPS1 MBTPS2 MCAT
MCCC2 MCEE MCFD2 MCL1 MCM3AP MCMBP MCU MCUR1 MDFIC MDM2 MDN1 ME1 ME2 MECOM MECP2 MED1 MED10 MED12 MED14 MED15 MED17 MED23 MED6 MED9 MEF2A
MEGF6 MEGF9 MEMO1 MEOX2 MESD MESP2 METAP1 METAP2 METTL16 METTL24 METTL3 METTL6 METTL9 MEX3A MFAP2 MFAP3L MFN2 MFNG MFSD11 MFSD6 MGA MGAT3 MGAT5 MGMT MGRN1
MGST3 MIA3 MICAL2 MICAL3 MICALL2 MICU1 MID1 MID1IP1 MIEF1 MIEN1 MIER3 MIF MIF4GD MIGA1 MIMS2 MINDY1 MINPP1 MIOS MIR105-1 MIR107 MIR1224 MIR124A-2 MIR130B MIR133B MIR1343
MIR149 MIR181A-1 MIR182 MIR185 MIR192 MIR195 MIR210 MIR212 MIR23A MIR23B MIR27A MIR320 MIR324 MIR326 MIR338 MIR342 MIR370 MIR383 MIR503 MIR574 MIR7-2 MIR874 MIR935 MIS18BP1 MITF
MKKS MKNK1 MKRN1 MLF2 MLLT10 MLLT3 MLXIP MMD MMP13 MMP14 MMP15 MMP16 MMP23 MMP7 MMP9 MMS19 MMUT MNAT1 MOB1B MON1A MON2 MORC2 MORF4L2 MORN4 MOSPD1
MOSPD2 MOSPD3 MOXD1 MPC2 MPDU1 MPDZ MPHOSPH8 MPHOSPH9 MPLKIP MPP7 MPPE1 MPZL2 MPZL3 MRC1 MRC2 MROH1 MROH6 MRPL13 MRPL14 MRPL18 MRPL20 MRPL3 MRPL38 MRPL39 MRPL43
MRPL45 MRPL47 MRPL48 MRPL49 MRPL52 MRPL53 MRPS15 MRPS18A MRPS2 MRPS22 MRPS24 MRPS34 MRPS35 MRPS6 MRRF MRTFA MSANTD2 MSH4 MSI2 MSL1 MSL2 MSMO1 MST1R MTA3 MTARC2
MTCH1 MTCP1 MTDH MTERF3 MTFP1 MTFR1 MTFR1L MTHFD1 MTHFD2L MTHFR MTHFSD MTMR1 MTMR10 MTMR2 MTMR3 MTMR7 MTMR9 MTR MTREX MTSS1 MTSS2 MTUS1 MUC20 MVP MX1
MXD1 MXD4 MXI1 MYBL1 MYBL2 MYCBP2 MYCL MYD88 MYEF2 MYH1 MYH14 MYLIP MYLK MYNN MYO10 MYO1B MYO1E MYO5A MYO5B MYO5C MYO6 MYO9A MYSM1 N4BP1 NAA10
NAA15 NAA35 NAA50 NAALADL2 NAB2 NABP1 NABP2 NACC1 NAGA NAGK NAMPT NAP1L1 NAPA NAPG NARS1 NASP NAV1 NAV3 NAXE NBEAL1 NBEAL2 NBL1 NBN NCAM1 NCAPG2
NCBP1 NCBP2 NCBP3 NCEH1 NCK1 NCKAP5L NCL NCOA2 NCOA4 NCOA5 NCOR2 NCS1 NCSTN NDEL1 NDFIP1 NDRG1 NDRG2 NDST2 NDUFA3 NDUFA9 NDUFAB1 NDUFB2 NDUFB4 NDUFB5 NDUFB6
NDUFB9 NDUFS2 NDUFS6 NDUFS7 NECAP2 NECTIN1 NECTIN2 NECTIN4 NEDD1 NEDD4L NEDD8 NEK4 NEK7 NEK9 NELFE NEMF NEMP2 NES NFASC NFKB1 NFKBIA NFKBIL1 NFKBIZ NFS1 NFX1
NFYB NFYC NGEF NGFR NGLY1 NHEJ1 NHERF1 NHLRC2 NHS NHSL1 NHSL3 NIBAN2 NID2 NIF3L1 NIFK NIPAL3 NIPBL NIPSNAP1 NIPSNAP3A NIT1 NIT2 NKAPD1 NKD1 NKRF NKTR
NKX3-1 NLK NLRC5 NLRP12 NMD3 NME1 NME4 NME6 NME7 NMNAT2 NMUR1 NNT NOB1 NOL12 NOL3 NOL4L NOM1 NONO NOP10 NOP53 NOP58 NOTCH2 NOTCH4 NOVA1 NOVA2
NPAS2 NPC1 NPC2 NPEPL1 NPEPPS NPL NPPC NPR1 NPRL3 NPW NQO2 NR1D1 NR1D2 NR1H2 NR1I2 NR2C2 NR2C2AP NR2F1 NR4A3 NR5A2 NRARP NRBP1 NRDC NREP NRF1
NRM NRP1 NRROS NRSN2 NRXN2 NSD2 NSDHL NSF NSFL1C NSL1 NSUN2 NSUN4 NT5C2 NT5DC1 NT5DC2 NT5E NTAN1 NTAQ1 NTN1 NTN5 NTRK2 NTRK3 NUAK1 NUBP1 NUCB1
